Transcription factor: ZMAT4 (zinc finger matrin-type 4)
Species: Homo sapiens
Database: ChEA3 tissue library, lung
Content: genes co-expressed with the factor in samples of this tissue

Co-expressed genes (300):
LL0XNC01-16G2.1, UGT3A1, IGHV1OR16-1, RTL1, AC073464.4, RP11-316K19.3, RP11-30B1.1, RP11-616M22.10, TSPAN11, IGHV7-81, ENPP7P12, HMGB3, GUCA1A, RET, INSYN2A, DOCK5, COL25A1, CGA, ELAVL4, ZNF710, TAGLN3, PDE3A, TENM1, IGLVI-63, IGLV3-16,
ATP6V0A4, CALCA, CLVS2, KCNH8, PPM1E, GHRH, ZFAT, DUSP4, KCNMB2, TNKS, SRSF1P1, ST18, CTD-2134P3.2, RP11-718L23.1, RETNLB, CFL1P7, RP11-618I10.1, MAGEB1, KLHL1, UGT2A2, MAP1B, ERO1B, NXPH1, ASCL1, INA,
KCNA1, ATP6V0CP2, LGALS14, RP11-511I11.2, RP11-306K13.1, NOL4, MAPK4, AKAIN1, VN1R11P, SYT1, SDK1, PRL, MAGEC1, ST8SIA3, KCNH5, FZD3, RP11-1G11.2, UGT3A2, SYT4, DLL3, DDC, LINGO2, AC002069.6, DCX, AMBN,
RP11-777B9.5, ADAM22, PEX5L, ZIC3, INSM1, DOCK1, STXBP5L, ST8SIA5, IGKV3D-20, PROX1, SNAP25, NKX2-2, RNF182, LONRF2, PCSK1, SCG3, CACNA2D1, TRBV23OR9-2, TRIM9, CBFA2T2, HES6, SCNN1A, BARX1, RP11-385J1.3, PPFIA2,
IGFBPL1, WNT11, NLGN1, CA8, RP11-419C19.1, TMEM74, PNMA2, SEPTIN3, SCG2, TRIM36, ADCY1, CALB1, ISL1, WNK3, FOXI3, EPHA7, ATP7B, ILDR2, KNTC1, TGIF2LX, DNAJC6, SCGB1D2, SV2B, HEPACAM2, SOX1,
GSK3B, UGT2A1, ZNF275, CNN2P8, SH3GL2, ROBO1, ANK2, CHD7, ATP2B3, VN1R12P, SPANXN2, CLSTN2, VWA5B2, TMEM207, RP11-22C8.1, MYO3A, RP11-655G22.2, SYCP2L, DLX1, NKAIN2, ADD2, ONECUT2, RHBDL3, KIF5C, GOLGA7B,
RP11-408A13.2, SCN8A, CKAP5, WNT16, MYEF2, WRN, IGHVII-44-2, AC013262.1, GSX2, SLC13A3, GRIP1, USP41P, IPO8, ZKSCAN2, CHST3, KLK14, C1QL3, PPP1R2P10, SLC35D3, SOWAHA, OR7A19P, GRIA2, ENTPD2, KCND2, DLX5,
CTD-2028E8.1, SPHKAP, RP11-293G6__B.8, SORL1, RGS7, CCP110, KLHL14, UMODL1, GRP, KCNB2, FRMPD4, KIAA1549, DISP3, GDAP1, NEUROG3, KCNH7, RIT2, CNGA3, SCGN, TMEM121B, UBE2L2, CCDC177, MARCHF6, TPD52, ENO3,
TMED2, RAB39A, DNAJC12, AMPH, SLCO5A1, TBX18, KCNH3, CREB3L2, ASXL3, MAPK8IP2, U82695.5, MED13, PDIA2, MAP6D1, SSX2, EMX1, MYT1, BTBD17, TOPBP1, CRMP1, PDE10A, MINAR1, ECT2, RP1-161N10.1, FOXN4,
RALYL, GSTM3P1, TASOR2, RP11-601H16.1, KRTAP5-3, NELL1, JADE3, ELOVL2, IGHV3-47, IGHV3-38, IGHVIV-44-1, GLYATL3, MTCL2, NGB, GPR6, POLA1, CDK5R2, LAPTM4B, KLHL41, INSM2, ACTL6B, SPMAP2, UNC79, DDX11, ODC1,
TSHR, SLC6A17, TMOD2, USP32, LIG3, RPRD1A, DGKB, PCP4, SNAP91, XKR7, RNF183, SUDS3, KIF3C, CIT, ERICH5, UNC13A, BSN, FAM222A, CELSR3, RP3-422G23.4, RBFOX1, SEC11C, TSPYL5, HOXD10, GRIK5,
MTCL3, DOK6, SLIT1, STMN2, GPRC5B, ATP6V1G2, CH17-212P11.5, SCAMP5, CLTCL1, CAMK2N2, PHYHIPL, KCNG3, SBNO1, TMEM151B, SLC24A3, SYT7, DLGAP2, CBX5, GRIN2C, NCBP1, RP11-560I19.2, INTS2, EYA2, TMEM178B, BMP8B
